# cellular response to cAMP

Organism: Macaca mulatta
Source: Gene Ontology annotations
Aspect: biological process
Evidence codes: IBA biological aspect of ancestor; IEA electronic annotation; ISS sequence or structural similarity

Any process that results in a change in state or activity of a cell (in terms of movement, secretion, enzyme production, gene expression, etc.) as a result of a cAMP (cyclic AMP, adenosine 3',5'-cyclophosphate) stimulus.

Genes annotated directly (7):
- AANAT (aralkylamine N-acetyltransferase): involved in, IEA; ISS
- CFTR (CF transmembrane conductance regulator): involved in, IEA; ISS
- CRTC1 (CREB regulated transcription coactivator 1): involved in, IBA
- CRTC2 (CREB regulated transcription coactivator 2): involved in, IBA
- CRTC3 (CREB regulated transcription coactivator 3): involved in, IBA
- RAP1A (RAP1A, member of RAS oncogene family): involved in, IBA; IEA
- RAP1B (RAP1B, member of RAS oncogene family): involved in, IBA; IEA

Genes annotated directly: involved in, IEA (22):
- AKAP6 (A-kinase anchoring protein 6)
- ITPR2 (inositol 1,4,5-trisphosphate receptor type 2)
- AHR (aryl hydrocarbon receptor)
- HCN1 (hyperpolarization activated cyclic nucleotide gated potassium channel 1)
- KCNQ1 (potassium voltage-gated channel subfamily Q member 1)
- SLC5A5 (solute carrier family 5 member 5)
- HCN3 (hyperpolarization activated cyclic nucleotide gated potassium channel 3)
- INPP5K (inositol polyphosphate-5-phosphatase K)
- HCN4 (hyperpolarization activated cyclic nucleotide gated potassium channel 4)
- HCN2 (hyperpolarization activated cyclic nucleotide gated potassium and sodium channel 2)
- RAPGEF2 (Rap guanine nucleotide exchange factor 2)
- AQP9 (aquaporin 9)
- WT1 (WT1 transcription factor)
- SLC26A3 (solute carrier family 26 member 3)
- PKD2 (polycystin 2, transient receptor potential cation channel)
- RAPGEF3 (Rap guanine nucleotide exchange factor 3)
- AQP8 (aquaporin 8)
- IGFBP5 (insulin like growth factor binding protein 5)
- DMTN (dematin actin binding protein)
- CRHBP (corticotropin releasing hormone binding protein)
- ZFP36L1 (ZFP36 ring finger protein like 1)
- AKAP9 (A-kinase anchoring protein 9)

Identifier: GO:0071320
Synonyms: cellular response to 3',5' cAMP; cellular response to 3',5'-cAMP; cellular response to adenosine 3',5'-cyclophosphate; cellular response to cyclic AMP
Parent terms: is a response to cAMP; is a cellular response to nitrogen compound; is a cellular response to oxygen-containing compound
